GO term: ATP binding
Species: Xenopus tropicalis
Database: Gene Ontology annotations
Description: Binding to ATP, adenosine 5'-triphosphate, a universally important coenzyme and enzyme regulator.
Identifier: GO:0005524
Synonyms: Mg-ATP binding; MgATP binding
Parent terms: is a adenyl ribonucleotide binding; is a purine ribonucleoside triphosphate binding; is a anion binding
Aspect: molecular function
Evidence codes: IBA biological aspect of ancestor; IEA electronic annotation; ISS sequence or structural similarity

Genes annotated directly (6):
- srr (serine racemase): enables, IBA
- pgk1 (phosphoglycerate kinase 1): enables, IBA
- nlk.2 (nemo-like kinase, gene 2): enables, IEA; ISS
- abcb8 (ATP binding cassette subfamily B member 8): enables, IEA; ISS
- abcb6 (ATP binding cassette subfamily B member 6 (LAN blood group)): enables, IEA; ISS
- p2ry1 (purinergic receptor P2Y, G-protein coupled, 1): enables, IBA

Genes annotated directly: enables, IEA (1467):
LOC100493583, map3k9, hspa1b, LOC116410992, pik3c3, pask, map3k7, mapk10, LOC116412009, LOC116407505, ube2h, rbks, xrcc3, dnah2, cdk17, LOC101734329, pip4k2b, LOC116408587, LOC108648901, rps6ka1, brsk2, chd1, cdkl5, atp8b1, dclk2,
LOC116407608, pkn1l, LOC116406651, peak1, ephb4, tor4a, mthfd1, tor1b, dtymk, hsp90aa1.2, lig3, LOC116408447, cdk5, LOC108645634, pdgfrb, pskh2, LOC116407499, dnaja4.2, LOC116411776, lig1, plk2, stkld1, bsk146, kif2c, msh5,
dck, ddx31, vrk2, mark4, ercc6l2, nubp1, cit, hspd1, alpk2, LOC100493453, snrnp200, XB994119, LOC101733468, tek, kif16b, bbs10, chd5, LOC116407766, src, hkdc1, LOC116408306, LOC116407698, LOC100496269, jak1, mapk1,
frk, prkcdl, hspa8, LOC101733833, LOC116411471, LOC100488102, LOC116406966, LOC116407971, bmpr1a, grk3, mark3, abca2, rars2, myo5b, XB5900382, helz, LOC101731023, LOC100488761, myh6, LOC100491511, kdrl, LOC100485686, LOC116410975, ddr2l, skic2,
upf1, myo1f, ddx10, pkn2l.6, hars2, LOC116410326, abcc9, pdik1l, LOC116406699, ercc6, ephb6, atad2, kif19l, LOC116408777, LOC101730476, LOC105945763, LOC116408032, pak2l, rad51d, ephb3, brip1, XB5896631, cdk16, itk, LOC116411057,
tec, LOC108647598, ddx42, stk32a, p2rx1, mak, pip5kl1, rps6kl1, rskr, pskh1, dhx40, LOC100498055, gclc, helq, smc3, tdrd9, suclg2, acaca, dck.2, ddx25, cdc42bpg, dnajc27, kif19, myo1c, psmc4,
LOC116410324, kif3b, LOC116408602, kif9, dhx57, map3k12, LOC116410328, recql5, ruvbl1, smarca5, trip13, grk4, LOC101734839, chd3, atp2c1, nlk, trib2, raf1, camk1g, tnik.2, map3k2, ptk2b, LOC101734398, LOC116407989, zmcm3,
map4k1, LOC100488188, prkcb, nek1, LOC100490157, adcy1, tesk2, LOC108646241, tbk1, LOC116412410, adcy8, spo11, acvr2a, wnk2, LOC108647353, dnah6, acly, eif4a1, LOC116408600, eif2ak3, cilk1, rps6ka5, prkcql.3, nek6, mcm6,
prag1, ube2e1, chd2, kif6, LOC101730911, alk, gak, cdk6, LOC116407822, kif26b, LOC116412054, LOC101732945, LOC100485739, prkcdl.4, tkfc, stk25, pkdcc, cdc34, LOC116411774, dnah11, fgfr4, kif18a, LOC116406449, LOC108645269, abcc1,
stk32c, LOC116411592, vars2, mapkapk2, rps6ka6, myh4, LOC116411778, ube2d4, LOC116407745, mvk, camkv, LOC100490836, atp2c2, LOC100485712, pak1, LOC100490663, styk1, bmp2k, fignl1, eif2ak2, pomk, ksr2, pank1, ak7, dapk3,
LOC101731207, scyl3, mcm8, abcg1, mat2a, clpb, camkk2, pdpk1, sbk2, LOC108648321, map3k10, LOC108647346, pkmyt1, musk, LOC116408346, LOC100497344, LOC108645640, aldh18a1, pdk1, LOC116411987, cdk14, kif3a, pip5k1b, LOC116407991, atp2b4,
LOC101734962, tbck, LOC116406970, LOC100493584, LOC116412366, fcsk, ern1, rfc4, atp11c, LOC101730772, cdk7, sik3, ttbk2, coasy, atp2b3, LOC105945950, LOC101732252, cars1, ube2d3, vrk3, gck, abcc2, prkd1, map3k1, qars1,
stk40, atp2b1, LOC108645379, LOC116408021, dclk3, plk3, ythdc2, LOC116411095, atrx, LOC116406540, LOC116406975, LOC101732489, abca9, xrcc2, mylkl, abcb11.2, kif5b, ippk, hipk3, pank4, prkcz, oxsr1, matk, LOC116406451, hck,
csnk1g2, cdk1, mtrex, atp13a3, met, acss2.2, tnni3k, tor2a, ryk, adcy4, LOC101731494, smchd1, LOC116412185, ube2c, rps6ka2, bckdk, LOC116412228, LOC101734050, tyro3, LOC100497531, atp12al, hsp70, dclk1, LOC105946627, phkg2,
papss2, map2k5, afg2a, nav3, ube2n, grk6, csf1r, clk2, atp9a, flt3, nim1k, prkcql.8, myh9, scyl1, abca3, nars2, sephs1, LOC116410308, LOC101733853, sucla2, LOC116406782, stk4, cdk4, haspin, hsph1,
dcakd, ddx47, stk11, map3k5, kif7, ddx52, cdk19, LOC108645394, smarca2, mink1, gars1, acvr1c, psmc6, limk2, LOC100494592, mknk2, atp4a, LOC116412251, spg7, myo15a, taok3, ddx5, myo9a, myo3b, LOC116407054,
myo18b, LOC116407828, nek9, atp8a2, myo10.2, kalrn, atp6v1b1, rps6ka4l, tnk2, LOC108645754, tars1, dnah12, kif13b, LOC116412350, mapk11, pan3, LOC101735045, rad54b, LOC116409704, syn1, LOC101735148, LOC105947043, dnaja4, LOC116407783, LOC101731335,
cdkl4, hk3, supv3l1, LOC100488597, ak3, myo19, XB5772073, flt1, LOC101731405, ripk3l, dhx36, pex6, nrbp2, LOC101731824, LOC108648112, clp1, LOC100492960, twnk, vps4a, LOC100497128, LOC101733330, abl2, erbb3, LOC116412420, fign,
LOC100495168, abca12, LOC116407669, ulk2, kif5a, tesk1, wrn, LOC116408877, LOC116408426, kif1a, xkr7, LOC116408059, myo5c, dyrk2, fgfr3, mars2, myh7b, atp7b, mark1, LOC100494653, LOC100489248, mmab, tars3, LOC116410387, LOC116408216,
LOC116408301, LOC116412384, mvd, fpgs, lck, LOC105948124, epha10.2, hspa13, dnaja3, LOC101732266, dhx15, eif2ak4, nars1, LOC101730833, psmc1, LOC116406964, wee2, cad, cdk10, dguok, atp1a2, uck2, LOC101732362, LOC100496118, homer2,
aars1, LOC100494858, atp13al, orc1, ror1, epha5, myo10, nek7, mast3, kif27, XB991286, LOC116410987, LOC101734765, LOC116408769, LOC116410899, LOC116408903, myh4l, LOC101731553, LOC116408347, LOC116412454, lrrk2, akt2, pfkfb4, myo7a, ddx51,
cdk2, clk3, aatk, plk5, syk, ddx18, pip4k2a, LOC108648813, vrk1, hfm1, atp2a3, pdk4, eif4a2, ass1, LOC116410516, LOC116412310, mthfd1l, mdn1, cdc7, kif22, msh6, flt4, ddx56, rad54l, tnk2l,
ddx60, cdc42bpb, map2k1, tyk2, LOC116406499, LOC100491469, pfkfb1, LOC116407785, zap70, csnk1g3, prkg2, mylk, psmc3, stk35, rigi, LOC116406967, LOC100497432, kif20b, LOC116412457, stk10, cftr, yars1, camk4, katnal2, map4k3,
prkcql.4, LOC116411623, ube2u, mapk12 (provisional), LOC116406875, psmc2, LOC100486125, npr2, atp13a5l.3, hipk2, atp11a, pkn1, aurka, trank1, ulk4, btaf1, acvr1b, ltk, nrk, atp10a, riok1, uckl1, atp9b, lrrk1, psmc5,
prkaa1, LOC101732794, prkcql.7, cct7, srms.2, LOC116406648, prkcql, atp13a4, mertk, katnal1, ntrk3, adcy7, kdr, eif2ak1, prkcg, tpk1, kif15, atp1a1, pkn2l.3, LOC105947023, nadk2, afg3l2, ercc2, map3k13, rps6kc1,
LOC116410994, kifc3, mcm6.2, tlk2, abcg4, LOC101730247, LOC116408446, LOC116406965, dync2h1, ola1, nek4, abcg8, zranb3, kif4a, stk33, acvr1, melk, abca5, myo3a, bmpr2, rnf213, fer, epha7, fancm, akt1l,
stk3, jak2, smc1a, brsk1, LOC101734833, p2rx2, LOC116408458, srpk2, camkvl, LOC101732166, smc4, nek3, amhr2, p2rx7.2, pkn1l.2, mylk4, LOC116406786, LOC100493985, sik1, LOC116407930, trio, abcb10, ino80, camk2b, LOC108645636,
LOC101732896, LOC116412229, msh2, rfc1, srpk3, ddx3x, mlkl, eprs1, fyn, LOC116407755, LOC100493728, LOC101731094, epha10, dyrk3, recql, yars2, dapk2, LOC105948370, LOC101733987, ttn, myo1h, prkcdl.1, sbk3, LOC116410990, pms1,
ikbkb, LOC116407506, LOC116406873, LOC116407842, ddx46, LOC116410995, ntrk1, abcc6, LOC116409683, eif4a3, chuk, pkn3, csnk1e, prkd3, stk36, ascc3, camk1, ddr1, pms2, yme1l1, LOC108645756, galk2, wnk3, LOC101732991, LOC100485969,
LOC116407992, LOC116410958, ube2b, LOC116407819, kif13a, mapk7, atad2b, LOC100145162, riok3, kif1c, LOC101734907, dnah1, map2k6, camk2a, kif20a, LOC101733213, smarcad1, dhx38, mapkapk5, insrr, ifih1, sephs3, pank3, ankk1, abcb1 (provisional),
atp11b, atp8a1, mark2, pex1, atp6v1b2, cps1, slc22a5, LOC116406716, LOC100495968, rfc2, cdk12, LOC101734323, dstyk, scyl2, rps6ka4, epha2, slk, LOC116410877, pkn2l.8, myo1d, stk32b, blm, LOC116407843, LOC116411985, pim1,
LOC101730448, ripk3, sbk1, hars1, LOC100494846, adcy5, papss1, aurkb, pfkm, ddr2, LOC101732328, LOC101731667, dnah14, sbk1l, abca10, csnk2a2, trpm7, LOC116408357, irak2, LOC116406971, nubp2, pfkp, hspa9, mkks, LOC116407824,
tars2, LOC116409475, stard9, LOC101730406, prkcq, LOC116406980, LOC116406942, cdk11b, epha3, dmc1, kif18b, myh11, fignl2, nek2, tap2, ttbk1, sgk3, smc6.2, LOC100485970, LOC101732101, LOC116406541, ddx17, tap1, mknk1, abcg2,
ube2t, mlh3, ak9, abl1, dhx33, mcm5, LOC116407815, pars2, kit, pkn2, myo15b, lats1, epha6, p2rx5, alpk3, mcm7, dhx37, LOC116407994, atp13a5l.2, tlk1, p2rx6, chek1, rad54l2, LOC105946630, LOC108648893,
LOC116410913, dalrd3, LOC116410974, ube2a, kinx, LOC100491133, pim3, LOC116412098, prkce, LOC116410991, wars1, adcy6, ptk2, cars2, aars2, stk39, rfc5, rngtt, ciita, myh8, recql4, ube2g1, iars2, csk, insr,
axl, lyn, chek2, LOC101731840, irak1, LOC116407841, drc11, kars1, kif5c, afg1l, pikfyve, ddx27, atp2b2, abca1, dicer1, LOC116410464, plk4, ripk1, nubpl, adk, pip5k1c, LOC108645249, LOC108648262, mapk6, LOC116412033,
wnk4, csnk1a1, cdk13, LOC105945165, LOC116406755, cdkl1, fgr, farsb, LOC116411996, dnah3, p2rx4, mlh1, prp4k, npr1, cct8, prkcql.2, LOC116412239, ddx4, LOC100492955, dars2, galk1, rad51, uba3, cct3, ripk2,
LOC108645541, map3k4, LOC116406968, sik2, nek11, prkch, map3k20, ilk, fgfr2, abcb11, tk1, hspa2, LOC100490567, ddx20, LOC116411656, LOC100490298, mastl, gucy2d, LOC116406583, LOC116410902, mapk12, LOC101733172, ddx11, trib1, myo7b,
myh7l, taok1, LOC100486333, atp13a2, chtf18, tnik, mcm2, ube2e2, smarca1, LOC108645398, limk1, atp6v1a, smc6, LOC116408269, mccc1, katna1, LOC101733770, LOC100494929, pbk, smc1b, map3k22, myh3, erbb2, polq, ckm,
nuak2, camk2d, LOC100485140, ercc6l, LOC100497007, LOC116407776, prkcql.6, LOC101735014, cmpk1, dnah5, xrcc5, aarsd1, obscn, LOC101732819, pfkfb3, ak1, syn3, pip5k1a, cdc42bpa, mapk4, gucy2dl, lonp2, ak4, LOC100493774, dnah9,
ube2l3, lmtk2, strada, mast2, LOC100490346, LOC100495802, ube2k, bmpr1b, spast, atad1, LOC116407962, bub1b, LOC101734217, LOC116411063, cct2, ptk6, LOC101732914, LOC116411660, ddx43, LOC116407826, prkacb, LOC101734648, atp13a5l, map3k3, LOC108645372,
LOC105947352, pnck, mast4, LOC116406784, shprh, csnk1g1, cdk8, abcc8, kif23, stk35l, mapk8, myh2, abcc5, LOC105946896, tgfbr1, nek2l, map4k5, LOC100496389, cct4, gsk3a, LOC108645342, LOC116412353, LOC101735220, ighmbp2, map3k14,
atp2a1, LOC116407080, LOC116412465, ddx1, prkcdl.3, ddx41, cenpe, hspa1l, chd9, stk24, blk, adck1, LOC116408779, fgfr1, LOC105947923, flad1, mcm9, nav2, ddx24, dhx8, smc2, kif17, epha8, lonp1, kif11,
LOC101734328, LOC116407823, rars1, runx2, LOC116410549, gphn, dnhd1, dhx9, nme7, prkca, abcc10, LOC116412317, trit1, carns1, kif28, LOC108648793, myo16, apaf1, abca8, iars1, gucy2f, LOC101732209, dmpk, LOC101732123, kifc2,
LOC101731784, atp6v1al, stk17a, LOC116411988, vars1, mylk3, bbs12, ddx59, LOC116410878, wars2, kif24, nuak1, pak2, cct6a, LOC105947584, stk31, LOC116412446, nek5, atp7a, LOC116407820, afg2b, gss, myo1e.2, lars1, LOC116411572,
kif26a, ros1, gucy2c, atp13a1, mos, LOC116408308, atp8b3, map3k19, prkci, dhx30, nek10, clk1, kif1b, tgfbr2l, ddx28, abcb5, LOC101730464, LOC105947819, vcp, phkg1, abcb9, prkcdl.2, bcs1l, tp53rk, dnah7,
ddx55, LOC116411657, myo1e, LOC116412044, LOC101731435, ddx23, LOC116408057, LOC101733298, LOC100485637, abcb1l.2, lars2, ruvbl2, map2k4, LOC105945837, XB5961849, LOC101733758, myh15, LOC100490294, LOC108645367, nek8, prkcql.5, hipk1, erbb4, kif21a, myo1a,
dnaja2, ddx19b, dhx58, taok2, ulk3, get3, pxk, pkn2l, mok, kif14l, cdk15, abca4, kif2a, dnah10, ptk7, LOC101733271, tor1a, LOC108648814, LOC116407817, cdk18, pank2, hltf, vps4b, top2a, abcc4,
XB5953084, p2rx7, acacb, LOC116408592, pfkfb2, afg3l1, eef2k, atp10b, irak4, prkcql.9, pdk3, hyou1, pak3, grk5, pik3r4, kifc1, hspa5, sars2, abcc3, chd8, LOC116406960, atp8b4, prkcdl.5, nat10, LOC101735228,
hspe1, LOC116409461, atp13a5, prkcql.10, mapk14, LOC116410945, LOC116408603, rock1, prkcql.11, fes, btk, bub1, sbk1l2, mcm3, LOC116408267, LOC116412351, jak3, LOC101735006, ube2d1, mcmdc2, abcg5, fbh1, dhx16, atp1a3, ddx54,
fars2, camk2g, LOC116408223, nvl, mapk15, mcm4, ret, LOC100495212, LOC116406969, dyrk1a.2, LOC100495736, msh3, ube2g2, mapk13, myh13, prkaa2, LOC101732451, ddx6, dnaja1, atad3a, dhx29, ephb1, LOC101731388, LOC116411737, wnk1,
cask, uck1, tor3a, XB5892783, rps6ka3, igf1r, rimklb, LOC101732477, runx3, map3k15, wrnip1, LOC116410493, top2b, grk1, prkaca, hspa1a, csnk2a1, ntrk2, LOC100495971, dapk1, lats2, LOC101730221, LOC101732692, snrk, pif1,
epha4, LOC116407784, ak8, stk16, nrbp1, LOC116409467, kif14, smarca4, pdgfra, prkcdl.6, araf, ube2r2, LOC116406961, LOC116412225, msh4, tcp1, ak2, LOC116406538, prkg1, mast1, ak5, hkdc1l, abcc12, mapkapk3, LOC101731974,
dars1, braf, LOC100498287, stk38, atp10d, LOC100495065, pkn2l.7, rps6kb1, akt1, lmtk3, farsa, tex14, acvrl1, ror2, wee1, LOC101735020, pkn2l.4, itpk1, hspa4, tgfbr2, trpm6, mat1a, pak6, gucy2g, stradb,
runx1, chd4, LOC101730287, sars1, cct5, LOC116408342, ube2e3, LOC105945216, rock2, LOC100485259, atp2a2, syn2, dyrk1a, abcb7, cdk9, ttk, gmps, ripk4, nsf, atad5, vwa8, csnk1d, ddx39b, LOC116408593, LOC100497621,
LOC105946713, myo6, LOC101733517, papola, LOC116410321, chd7, sgk2, smarcal1, map2k7, aak1, chd6, prkx, riok2, gsk3b, LOC101730649, alpk1, LOC101730386, srpk1, hspa14, LOC101730936, pkdcc.2, pkn2l.5, LOC101731454, egfr, gart,
rad51c, map3k8, LOC116408051, LOC101733045, hk1, pkr2, nadsyn1, ddx39a, acss1, LOC116408208, ep400, ulk1, ears2, speg, cdkl2, ikbke, pkr3, LOC101731396, ern2, rimkla, myo5a, LOC116407512, ddx49, kif21b, sgk1,
ercc3, ckmt1b, camk1d, plk1, LOC100486831, ckb, LOC101735024, LOC116410535, pcca, LOC100487273, ripk3l.2, map4k4, LOC100493121, LOC116406972, yes1, mars1, grk7, pak4, LOC100487973, tie1, hells, hunk, LOC116408588, pmvk, LOC116411710,
LOC101732325, LOC105948372, LOC116406874, prkcd, LOC116407520, pkn2l.2, atp5f1b, stk26, acvr2b, LOC101730416, ksr1, kif3c, dhx34, stk38l, ddx21, LOC101733778, LOC116411986

Genes annotated directly: enables, IEA; IBA (19):
ak6, atp5f1a, hsp90ab1, trap1, hsp90b1, myo9b, abcf3, lig4, abcd1, abcd4, abce1, abcf1, abcf2, abcd3, hsp90aa1, clpx, rtel1, rrm1, abcd2

Genes annotated directly: enables, ISS (5):
- prps2 (phosphoribosyl pyrophosphate synthetase 2)
- cdc123 (cell division cycle 123)
- nt5c2 (5'-nucleotidase, cytosolic II)
- pi4k2a (phosphatidylinositol 4-kinase type 2 alpha)
- ficd (FIC domain containing)
